Organism: Homo sapiens
Source: MSigDB 2026.2.Hs, GO biological process

Members (5):
ARPP19 CHP1 EPM2A MAST3 URI1

Gene list: GOBP_NEGATIVE_REGULATION_OF_PHOSPHATASE_ACTIVITY
negative regulation of phosphatase activity
Exact source: GO:0010923
